Gene list: Mitochondrial gene expression
Species: Homo sapiens
Database: Harmonizome dataset WikiPathways Pathways 2024
Link: https://www.wikipathways.org/pathways/WP391.html
Set type: pathway
Association: protein-pathway associations from curated pathways
Measurement: association by literature curation

Genes (19):
CREB1 MTERF1 POLRMT ESRRA PPRC1 CAMK4 PPARGC1A PPARGC1B GABPB1 GABPA MTERF3 TFB2M PPP3CA HCFC1 TFAM MYEF2 NRF1 TFB1M SP1
